Organism: Macaca mulatta
Source: Gene Ontology annotations
Aspect: biological process
Evidence codes: IBA biological aspect of ancestor; IEA electronic annotation

Genes annotated directly (3):
- RAB11B (RAB11B, member RAS oncogene family): involved in, IEA; IBA
- TMEM167A (transmembrane protein 167A): involved in, IEA
- TRAPPC11 (trafficking protein particle complex subunit 11): involved in, IEA

GO term: constitutive secretory pathway
A process of exocytosis found in all eukaryotic cells, in which transport vesicles destined for the plasma membrane leave the trans-Golgi network in a steady stream. Upon exocytosis, the membrane proteins and lipids in these vesicles provide new components for the plasma membrane, and the soluble proteins inside the vesicles are released into the extracellular space.
Identifier: GO:0045054
Synonyms: constitutive exocytosis
Parent terms: is a exocytosis
